Iloperidone
Homo sapiens, DSigDB

Evidence: approved drug, PubChem bioassay activity

Targets (5):
- HTR2A (5-hydroxytryptamine receptor 2A)
- HTR6 (5-hydroxytryptamine receptor 6)
- HTR1A (5-hydroxytryptamine receptor 1A)
- HTR7 (5-hydroxytryptamine receptor 7)
- DRD2 (dopamine receptor D2)
